Set: lysosomal membrane (GO:0005765)
Species: Caenorhabditis elegans
Database: WormEnrichr library GO Cellular Component GeneRIF
Set type: genes linked to the term through PubMed papers that mention both

Genes (31):
lrk-1, unc-46, cdr-1, unc-50, mtm-3, spin-1, daf-2, nhr-49, glo-4, srp-2, imp-2, gana-1, haf-9, pkd-2, mir-60, tbc-8, egl-4, lgg-1, atg-18, lov-1, hgrs-1, tat-1, pugs-5, lgg-2, arl-8,
daf-16, cup-5, mrp-4, cpl-1, haf-4, stam-1
